positive regulation of interleukin-5 production
Homo sapiens, Gene Ontology annotations

Any process that activates or increases the frequency, rate, or extent of interleukin-5 production.

Identifier: GO:0032754
Synonyms: positive regulation of IL-5 production; up regulation of interleukin-5 production; up-regulation of interleukin-5 production; upregulation of interleukin-5 production
Parent terms: is a positive regulation of cytokine production; is a regulation of interleukin-5 production
Regulates: positively regulates interleukin-5 production
Aspect: biological process
Evidence codes: IBA biological aspect of ancestor; IDA direct assay; IEA electronic annotation; IMP mutant phenotype; ISS sequence or structural similarity; NAS non-traceable author statement

Genes annotated directly (14):
- CRLF2 (cytokine receptor like factor 2): involved in, IMP PMID:17242164
- GATA3 (GATA binding protein 3): involved in, IDA PMID:20554961
- IL17B (interleukin 17B): involved in, NAS PMID:30770417
- IL17RA (interleukin 17 receptor A): involved in, NAS PMID:30770417
- IL17RB (interleukin 17 receptor B): involved in, NAS PMID:30770417
- IL1RAP (interleukin 1 receptor accessory protein): involved in, IEA
- IL33 (interleukin 33): involved in, IEA
- IL33R (interleukin 33 receptor): involved in, IEA
- IL9 (interleukin 9): involved in, ISS; IEA
- PDE4D (phosphodiesterase 4D): involved in, IMP (occurs in T cell; happens during T cell receptor signaling pathway) PMID:17404263
- PRKCZ (protein kinase C zeta): involved in, ISS; IEA
- RARA (retinoic acid receptor alpha): involved in, IDA PMID:18416830
- TRAF3IP2 (TRAF3 interacting protein 2): involved in, NAS PMID:30770417
- TSLP (thymic stromal lymphopoietin): involved in, IMP PMID:17242164; IBA

Complexes and other annotated entities (1):
- Interleukin-17B receptor-ligand complex: involved in, NAS PMID:30770417
